Lymphoma_Ando03_37genes
Homo sapiens, GeneSigDB

Table 2. Nine combinations of genes selected by SWEEP operator method

Tissue: Lymphoma
Study organism: Human
Platform: Custom cDNA Array
Source paper: PMID 14556665, Table21

Genes (21):
BTN3A2 CD81 DGUOK EBF1 EMB FCRL2 GSAP HCAR2 IRF8 NCOA1 OSBPL3 PARP1 PPP1R1A PTPN2 PTPRN2 SENP3 SERPINA9 SMAD4 TNFSF10 TRMT13 TSPAN17
